Organism: Homo sapiens
Source: Enrichr library PheWeb 2019
Set type: genes mapped to variants associated with a trait
Resource: http://pheweb.sph.umich.edu/

Genes (15):
- KLHDC10 (kelch domain containing 10)
- SSMEM1 (serine rich single-pass membrane protein 1)
- CDYL (chromodomain Y like)
- SOCS6 (suppressor of cytokine signaling 6)
- TNFSF11 (TNF superfamily member 11)
- LRRIQ3 (leucine rich repeats and IQ motif containing 3)
- OGDH (oxoglutarate dehydrogenase)
- NR4A2 (nuclear receptor subfamily 4 group A member 2)
- MYT1L (myelin transcription factor 1 like)
- RTTN (rotatin)
- KANK4 (KN motif and ankyrin repeat domains 4)
- CHN2 (chimerin 2)
- SCLT1 (sodium channel and clathrin linker 1)
- CYTIP (cytohesin 1 interacting protein)
- SLC25A21 (solute carrier family 25 member 21)

Gene list: Fracture of patella
